P2RX5-TAX1BP3 (Homo sapiens): relations recorded in curated interaction databases

P2RX5-TAX1BP3 interacts with TRIM25 (BioGRID) [PMID 29117863].